# guanine metabolic process (GO:0046098)

Organism: Danio rerio
Source: FishEnrichr library GO Biological Process GeneRIF Predicted zscore
Set type: genes predicted for the term from their co-expression with genes already linked to it

Genes (64):
nr4a3, tcf7l2, ptgs2a, gpr151, islr2, rtn4r, frem2b, hcfc1b, jag1b, hey1, xylt1, cldnb, prox1a, eml1, smad3a, tgfb1a, plekha7a, sim1a, bmp3, hsp90aa1.2, fscn1a, atp6v1h, wnt3a, slit2, upk3b,
msi2b, pou4f2, dag1, robo3, yap1, lhx9, slit1a, plxna3, spon1b, zic2a, dlx3b, arnt2, npas4a, hsp70.3, tefa, nrxn2a, kctd12.2, abcc6a, nsfa, grhl1, sox6, celf2, tp63, tfap2c, camk1gb,
kif5aa, nrp2b, sulf2b, fat3a, klf6a, znfl1, zic3, erbb3a, zic4, mmp11b, irx3b, zic1, crabp2a, tgfbi
